paired fin
Danio rerio, Alliance of Genome Resources curated wild-type expression

Fin that is one of a pair located ventrally on the organism.

Identifier: ZFA:0005596
Parent terms: is a anatomical entity; is a fin
Child terms with annotated genes: paired fin skeleton (131); pectoral fin (1508); pelvic fin (4)
Aspect: zebrafish anatomy
Further genes annotated only to more specific terms: 1506

Genes expressed here (4):
- kat2b (lysine acetyltransferase 2B): (Hatching:Long-pec, RNA in situ) PMID:29174768
- fgf10a (fibroblast growth factor 10a): (Pharyngula:Prim-15, RNA in situ) PMID:29174768
- kat2a (lysine acetyltransferase 2A): (Hatching:Long-pec, RNA in situ) PMID:29174768
- bmp4 (bone morphogenetic protein 4): (Hatching:Long-pec, RNA in situ) PMID:29174768
